Gene list: Human papillomavirus 138 regulatory protein (gene: E2)
Species: Homo sapiens
Database: Enrichr library Virus-Host PPI P-HIPSTer 2020
Set type: human proteins that interact, or are predicted to interact, with a virus or viral protein
Resource: http://phipster.org/

Genes (26):
- YWHAZ (tyrosine 3-monooxygenase/tryptophan 5-monooxygenase activation protein zeta)
- YWHAQ (tyrosine 3-monooxygenase/tryptophan 5-monooxygenase activation protein theta)
- ATM (ATM serine/threonine kinase)
- BRD4 (bromodomain containing 4)
- EZR (ezrin)
- SFN (stratifin)
- FN1 (fibronectin 1)
- YWHAH (tyrosine 3-monooxygenase/tryptophan 5-monooxygenase activation protein eta)
- CDK2 (cyclin dependent kinase 2)
- SRC (SRC proto-oncogene, non-receptor tyrosine kinase)
- YWHAB (tyrosine 3-monooxygenase/tryptophan 5-monooxygenase activation protein beta)
- BRCA1 (BRCA1 DNA repair associated)
- DIAPH1 (diaphanous related formin 1)
- BAG3 (BAG cochaperone 3)
- HSP90AA1 (heat shock protein 90 alpha family class A member 1)
- GSK3B (glycogen synthase kinase 3 beta)
- GRB2 (growth factor receptor bound protein 2)
- SRPK2 (SRSF protein kinase 2)
- YWHAG (tyrosine 3-monooxygenase/tryptophan 5-monooxygenase activation protein gamma)
- CSNK2A1 (casein kinase 2 alpha 1)
- LRRK2 (leucine rich repeat kinase 2)
- STAT3 (signal transducer and activator of transcription 3)
- YWHAE (tyrosine 3-monooxygenase/tryptophan 5-monooxygenase activation protein epsilon)
- CTNNB1 (catenin beta 1)
- FASLG (Fas ligand)
- STAT1 (signal transducer and activator of transcription 1)
